# abnormal cornea posterior stroma morphology

Organism: Mus musculus
Source: Mouse Genome Informatics, Mammalian Phenotype annotations of single-gene genotypes

any structural anomaly of the posterior segment of the lamellated connective tissue layer of the cornea

Genes whose perturbation gives this phenotype (3):
- Tgfb2 (transforming growth factor, beta 2): Tgfb2<tm1Doe>/Tgfb2<tm1Doe> PMID:11784073
- Dpt (dermatopontin): Dpt<tm1Hsh>/Dpt<tm1Hsh> PMID:16877395
- Lum (lumican): Lum<tm1Chak>/Lum<tm1Chak> PMID:11006226; Lum<tm1Wwk>/Lum<tm1Wwk> PMID:10644720

Identifier: MP:0003094
Synonyms: abnormal corneal posterior stroma morphology; abnormal posterior cornea stroma morphology; abnormal posterior corneal stroma morphology
Parent terms: is a abnormal cornea stroma morphology
